# regulation of striated muscle cell differentiation (GO:0051153)

Organism: Homo sapiens
Source: miEAA, GO Annotations indirect mature

microRNAs (3):
- hsa-miR-29a-5p
- hsa-miR-342-3p
- hsa-miR-8485
